Set: Horsepox virus HSPV056 (Poxvirus F16 protein)
Species: Homo sapiens
Database: Enrichr library Virus-Host PPI P-HIPSTer 2020
Set type: human proteins that interact, or are predicted to interact, with a virus or viral protein
Resource: http://phipster.org/

Genes (19):
- AHCY (adenosylhomocysteinase)
- ATM (ATM serine/threonine kinase)
- BRCA1 (BRCA1 DNA repair associated)
- DHX9 (DExH-box helicase 9)
- GAPDH (glyceraldehyde-3-phosphate dehydrogenase)
- GRB2 (growth factor receptor bound protein 2)
- ITGA4 (integrin subunit alpha 4)
- MIF (macrophage migration inhibitory factor)
- PAICS (phosphoribosylaminoimidazole carboxylase and phosphoribosylaminoimidazolesuccinocarboxamide synthase)
- SFN (stratifin)
- SRC (SRC proto-oncogene, non-receptor tyrosine kinase)
- STAT1 (signal transducer and activator of transcription 1)
- STAT3 (signal transducer and activator of transcription 3)
- YWHAB (tyrosine 3-monooxygenase/tryptophan 5-monooxygenase activation protein beta)
- YWHAE (tyrosine 3-monooxygenase/tryptophan 5-monooxygenase activation protein epsilon)
- YWHAG (tyrosine 3-monooxygenase/tryptophan 5-monooxygenase activation protein gamma)
- YWHAH (tyrosine 3-monooxygenase/tryptophan 5-monooxygenase activation protein eta)
- YWHAQ (tyrosine 3-monooxygenase/tryptophan 5-monooxygenase activation protein theta)
- YWHAZ (tyrosine 3-monooxygenase/tryptophan 5-monooxygenase activation protein zeta)
